# BIS(2-ETHYLHEXYL) ADIPATE

Organism: Homo sapiens
Source: DSigDB
Evidence: PubChem bioassay activity

Targets (1):
- ERG (ETS transcription factor ERG): Potency 28.1838 uM
